Organism: Rattus norvegicus
Source: miEAA, miRTarBase mature

microRNAs (1):
rno-miR-34a-5p

microRNA set: Grm7
